# OPRM1

Organism: Homo sapiens
Source: Harmonizome dataset Pathway Commons Protein-Protein Interactions
Set type: interacting protein
Association: protein-protein associations from low-throughput or high-throughput protein-protein interaction data
Measurement: association by data aggregation

opioid receptor, mu 1. This gene encodes one of at least three opioid receptors in humans; the mu opioid receptor (MOR). The MOR is the principal target of endogenous opioid peptides and opioid analgesic agents such as beta-endorphin and enkephalins. The MOR also has an important role in dependence to other drugs of abuse, such as nicotine, cocaine, and alcohol via its modulation of the dopamine system. The NM_001008503.2:c.118A>G allele has been associated with opioid and alcohol addiction and variations in pain sensitivity but evidence for it having a causal role is conflicting. Multiple transcript variants encoding different isoforms have been found for this gene. Though the canonical MOR belongs to the superfamily of 7-transmembrane-spanning G-protein-coupled receptors some isoforms of this gene have only 6 transmembrane domains. [provided by RefSeq, Oct 2013] (NCBI Entrez Gene Database, 4988)

Genes (34):
DOK5, VAPA, DNAJB4, GRK4, GRK7, RANBP9, GNA15, DOK4, GNAO1, KCNF1, GNAI1, GRK6, GRK2, GJA4, ARF1, PLD2, FLNA, AUP1, SIAH2, CAMK2A, OPRD1, ZYX, GRK5, UBC, GPRASP1,
GNAI2, WLS, COPS5, PENK, SIAH1, PPL, CALM1, GRK3, GRK1

Link: http://www.ncbi.nlm.nih.gov/gene/4988
